Organism: Homo sapiens
Source: DSigDB
Evidence: text mining of abstracts

Genes named with it (2):
- VIPR1 (vasoactive intestinal peptide receptor 1): PMID 24127469, 23703374, 24278069, 22813359, 22805051, 19703225
- NUP214 (nucleoporin 214): PMID 23461536, 24826355, 20070141, 20480792, 21909206, 23717007

Compound: Pimecrolimus
